Organism: Rattus norvegicus
Source: Gene Ontology annotations
Aspect: biological process
Evidence codes: IBA biological aspect of ancestor; IEA electronic annotation; ISO sequence orthology; ISS sequence or structural similarity

Genes annotated directly (10):
- Asb3 (ankyrin repeat and SOCS box-containing 3): acts upstream of or within, ISO
- Card9 (caspase recruitment domain family, member 9): involved in, ISS; IEA; ISO
- Cx3cr1 (C-X3-C motif chemokine receptor 1): involved in, ISS; ISO
- Epg5 (ectopic P-granules 5 autophagy tethering factor): acts upstream of or within, ISO
- Lrrc19 (leucine rich repeat containing 19): involved in, IEA; ISO
- Muc2 (mucin 2, oligomeric mucus/gel-forming): involved in, ISS; ISO
- Napepld (N-acyl phosphatidylethanolamine phospholipase D): involved in, ISS; ISO
- Nlrp6 (NLR family, pyrin domain containing 6): involved in, ISO
- Nod2 (nucleotide-binding oligomerization domain containing 2): involved in, ISO
- St6galnac1 (ST6 N-acetylgalactosaminide alpha-2,6-sialyltransferase 1): involved in, IBA; ISO

Shown not to apply (1):
- Nlrp6 : involved in, ISO

GO term: host-mediated modulation of intestinal microbiota composition
The biological process involved in maintaining the steady-state number of cells within a population of free-living cells such as the bacteria in the gut.
Identifier: GO:0048874
Synonyms: host-mediated regulation of intestinal microbiota composition
Parent terms: is a homeostasis of number of cells; is a host-mediated perturbation of symbiont process
